PMC8046804-41467 2021 22478 MOESM11 ESM.xlsx-Del AA-TCGA-Unnamed 19 TEAD1
Homo sapiens, Enrichr library Rummagene transcription factors

Study: PMC8046804
Set type: gene sets mined from supplementary tables of open-access papers
Resource: https://rummagene.com/

Genes (23):
SYNJ2BP GALNT16 MAP3K9 SMOC1 SRSF5 ACTN1 ADAM20 CCDC177 TTC9 COX16 EXD2 SLC10A1 MED6 DCAF5 PLEKHD1 SUSD6 SLC8A3 SLC39A9 PCNX1 RAD51B ERH ADAM21 ZFP36L1
